# Bone Disease [unspecific]

Organism: Homo sapiens
Source: miEAA, HMDD precursor

microRNAs (11):
hsa-mir-141, hsa-mir-18a, hsa-mir-19a, hsa-mir-214, hsa-mir-221, hsa-mir-338, hsa-mir-34a, hsa-mir-34c, hsa-mir-378a, hsa-mir-92a-1, hsa-mir-93
